DisGeNET Gene-Disease Associations
Organism: Homo sapiens
Source: Harmonizome
Gene-disease associations sourced from curated repositories, GWAS catalogues, animal models and the scientific literature

GUSB (Chromosome 7, Trisomy 7Q)
CRP (Tubo-Ovarian Abscess)
APC, CTNNB1 (Desmoid Tumor Caused By Somatic Mutation)
KAT6B, KIFBP (Goldberg-Shprintzen Megacolon Syndrome)
MDM2 (Esophageal Liposarcoma)
CASR, CFTR (Pseudo-Bartter Syndrome)
TBX4 (Chromosome 17Q23.1-Q23.2 Duplication Syndrome)
MTNR1B (Recurrent Chordoma)
PSAP (Metachromatic Leukodystrophy Due To Saposin B Deficiency)
FGF7 (Acanthoma, Clear Cell)
BMPR1A, FMN1, GREM1, SCG5 (Polyposis Syndrome)
ALOX5AP, FCGR3A, FCGR3B, LCN1 (Ventilatory Defect)
NF1 (Tibial Pseudoarthrosis; Pseudarthrosis, or false joint of the tibia is the result of a developmental failure in the tibia progressing to spontaneous fracture and subsequent fibrous nonunion. The fracture is rarely present at birth but commonly develops during the first 18 months of life. (Human Phenotype Ontology, HP_0009736))
JAZF1 (Cardiac Sarcoma)
FGFR1, SYP, TACC1 (Extraventricular Neurocytoma)
ERG, FUS, IL21, IL22 (Ewing'S Sarcoma Recurrent)
CDKN2A (Genital Lichen Planus)
BRAF, PCM1 (Struma Ovarii, Malignant)
EFNB2, SON (Unilateral Lung Agenesis)
EYA1, KIF26B, PAX2, SIX1 (Papillorenal Syndrome)
NIPBL, TFAP2A (Duplication Of Internal Organs)
BRCA1, BRCA2, ERBB2, ESR1, VDR (Multifocal Breast Carcinoma)
PLXNA2 (Acute Posterior Multifocal Placoid Pigment Epitheliopathy)
REG3A (Pancreas Exocrine)
ACTG2 (Congenital Dilatation Of Bladder)
EDN1, ROCK1, ROCK2 (Postcapillary Pulmonary Hypertension)
CD99, FOXO1 (Cellular Angiofibroma)
POMC (Pancoast Tumor)
SKI (C1-C2 Vertebral Abnormality; Any abnormality of the atlas and the axis. (Human Phenotype Ontology, HP_0008440))
MAVS, SLC9A6 (Infection Due To Vancomycin Resistant Staphylococcus Aureus)
